Organism: Homo sapiens
Source: Harmonizome dataset DisGeNET Gene-Disease Associations
Set type: disease
Association: gene-disease associations curated from genetic association studies
Measurement: genetic association by data aggregation from genome-wide association and other genetic association studies

Genes (275):
STUB1, NUP62, FAT2, RPS6KA5, GTF2H1, PTPA, PLB1, EDN1, GAPDH, PLEKHG4, CAT, CWF19L1, WWOX, UBE2E1, DAP, SLC52A2, APOC3, RBM17, TOP1, ATXN10, HMGB1, HDAC3, CTCF, TSHZ1, CELF1,
MME, ANO10, DNAAF3, TTPA, TP53, PAG1, HMOX1, TTBK2, UBE3A, SLC1A3, DDX19A, ATXN3, CSF3, SYT14, SUMO1, HTT, TGM2, SOD1, TBP, CCDC88C, TPO, XRCC1, SMG1, SACS, PEX6,
CACNA1F, PPP2R2B, NFE2L2, IL1B, RNF4, PNKP, POLG, LIG4, PRNP, DCTN4, SPG7, NLK, TAF2, BACE1, IGFALS, UCHL3, PQBP1, PRKCG, HSPA8, ZFYVE9, PINK1, ATOX1, OPN1LW, PLA2G1B, MTOR,
ATXN1, PCYT1A, DRC5, FUS, ANK2, SUPT4H1, SDHAF2, RPE65, COQ8A, PUM1, SETX, NIPBL, SNX14, NOX1, JPH3, HDAC9, TRRAP, MPI, ATXN2, PAH, SEPTIN3, TARDBP, ATN1, TMEM240, RGS8,
DHX16, ESRRB, NQO1, FGF14, TRPV4, VWA3B, ZIC1, SLCO6A1, HSPA1B, YWHAZ, DNAJB1, HSPB1, EEF2, CHD6, SQSTM1, EPCIP, CALB1, RAI1, TGM6, UBA5, ETV6, PITX2, NOP56, APLP2, AFG3L2,
ATP2B3, VEGFA, SPTBN1, CACNA1A, TUBB6, PARK7, APP, SAR1A, FXN, APTX, ENPP2, ANP32A, CNTN4, ATXN8, STAU1, CTSD, HSPA5, PRPF8, ATXN1L, PCP2, EPHA3, CACNG2, TTR, PDIA3, ACTR1A,
SPTBN2, EIF3F, PML, ELOVL5, FOXC1, SLC6A3, SLC18A2, REM1, BEAN1, DAB1, TDP2, MANF, ATG12, GSTO1, ACTB, COX8A, GSTK1, CANT1, HSP90AA1, DPYSL3, KAT5, RAN, KCNC3, RUBCN, SUMO2,
DNAJA1, OMA1, PCBP4, EIF4E, HSD17B6, SOD3, DNMT1, LMNB1, HLA-DPB1, GSTO2, GRID2, ANGPTL1, CREBBP, CSF1R, ATP5F1B, CASP3, GFI1, WASF1, HAP1, SLC1A6, GUCA1A, CIT, SYNE1, PAK1, ARFRP1,
SLC6A11, HLA-A, SLC2A1, TDP1, SDHC, C9orf72, ANK1, SCYL1, FAP, TK2, KCND3, ZNF592, NFAT5, KHDRBS1, TNF, BBS1, MTHFR, KLHL1, TPP1, TRPC3, CACNA1G, CASP7, WDR73, IFRD1, SUPT3H,
TXNRD1, ALB, ATG5, AFP, RELN, GLO1, P4HB, PVALB, CRX, DDX46, HPGDS, PRKN, GRM1, HYOU1, CIC, NR2F2, HSPA4, SPTLC3, IVL, CA8, PMPCA, IFNB1, RBPJ, HSPA1A, S100B,
HSF1, SUMF1, PLD3, LY6E, AR, LHCGR, KAT2A, ULK1, SNRNP70, ATXN7, KIF1A, MYD88, VPS13D, APOBEC2, COIL, MBNL1, NEDD4, ITPR1, RPA1, PDYN, TWNK, PIK3R5, JMJD8, GABPA, BDNF

Set: Spinocerebellar Ataxia
A spinocerebellar degeneration that is characterized by degeneration of the cerebellum leading to loss of muscle coordination. (Human Disease Ontology, DOID_1441)
Link: https://www.disgenet.org/browser/0/1/0/C0752120
